PFOCR Pathway Figure Associations 2024
Organism: Homo sapiens
Source: Harmonizome
Sets of genes/proteins extracted from pathway figures in research publications using optical character recognition, updated for 2024

PMC10937442__F8: IL13, IL4, IL5
  Off-label use of Baricitinib improves moderate and severe atopic dermatitis in China through inhibiting MAPK and PI3K/Akt/mTOR pathway via targeting JAK-STAT signaling of CD4+ cells (Pathway Figure Optical Character Recognition, )
PMC10878147__F1: APP, NLRP3, TNF
  Illustration represents the polyphenols targeting the NFKB pathway associated with Alzheimer's disease (Pathway Figure Optical Character Recognition, )
PMC10253306__F3: CDC42, GRB2, HAP1, HDAC6, RHO, VCP
  Splicing Modulators Are Involved in Human Polyglutamine Diversification via Protein Complexes Shuttling between Nucleus and Cytoplasm (Pathway Figure Optical Character Recognition, )
PMC1998884__F1: CIC, CS, MAL, PC, PDC, PGP
  Pathways involved in GSIS (Pathway Figure Optical Character Recognition, )
PMC2741634__F2: MYD88, TIRAP, TLR4, TRAF6
  How location governs Toll like receptor signaling (Pathway Figure Optical Character Recognition, )
PMC2637482__F2: RAC1, ROBO4, SLIT2
  Crosstalk between Robo4/Slit2 and VEGF signaling pathways (Pathway Figure Optical Character Recognition, )
PMC10380640__F4: C2, C4A, C5, C9, MASP1, MASP2
  Crosstalk of Inflammation and Coagulation in Bothrops Snakebite Envenoming: Endogenous Signaling Pathways and Pathophysiology (Pathway Figure Optical Character Recognition, )
PMC23119__F3: CMA1, CS, INHA
  Roles of INH-induced genes in the context of a proposed pathway for mycolic acid biosynthesis (Pathway Figure Optical Character Recognition, )
PMC10820115__F3: ADO, EIF5A, POT1
  Canonic polyamine biosynthetic pathway of mammals (hosts of trypanosomatids) (Pathway Figure Optical Character Recognition, )
PMC1964754__F6: EDAR, FURIN, MMP2
  Furin in development, homeostasis and disease (Pathway Figure Optical Character Recognition, )
PMC11351389__F2: BGLAP, FGF23, RUNX2, SP7, TIMP2
  Mechanistic Insights and Therapeutic Strategies in Osteoporosis: A Comprehensive Review (Pathway Figure Optical Character Recognition, )
PMC10968226__F2: ACAN, SOX9, TNF, TRPV4
  TRPV4 channels in osteoarthritis (Pathway Figure Optical Character Recognition, )
PMC1857267__F2: ARG1, CEBPB, JAK3, NOS2
  Altered macrophage differentiation and immune dysfunction in tumor development (Pathway Figure Optical Character Recognition, )
PMC11019495__F3: BMP2, BMP3, RUNX2
  Recent advances of nanoparticles on bone tissue engineering and bone cells (Pathway Figure Optical Character Recognition, )
PMC11103046__F1: ATF4, MTOR, NLRP3, NOX1, NQO1
  Cardioprotective Mechanisms of SGLT2 Inhibitors Against Cancer Treatment–Induced CardiotoxicitySodium-glucose cotransporter-2 (SGLT2) inhibitors protect against cardiovascular toxicity induced by anticancer drugs via multiple mechanisms (Pathway Figure Optical Character Recognition, )
PMC155355__F7: FGA, RGL2, RGL3
  Model outlining the roles of GAI/RGA-like GA-signaling components in the plant life cycle (Pathway Figure Optical Character Recognition, )
PMC10893548__F7: AR, CTNNB1, ICAM1, IL1B
  NMN promotes hair growth by regulating the paracrine system of cells (Pathway Figure Optical Character Recognition, )
PMC2593012__F2: ACACA, ACY1, FASN
  Gene expression data mapped on the Mus musculus fatty acid synthesis pathway (Pathway Figure Optical Character Recognition, )
PMC3183286__F2: CIB1, HDAC1, HDAC2, TRADD, TRAF2
  The role of sphingosine kinase localization on substrate utilization and delivery of S1P to specific sites for secretion or loading of intracellular effectors (Pathway Figure Optical Character Recognition, )
PMC10978726__F4: BCR, CDK2, GAB2, GRB2, MYC, SKP2
  Involvement of SKP2 in hematological malignanices (Pathway Figure Optical Character Recognition, )
PMC10519225__F5: B2M, CD4, PROC
  Genome-Wide Association Study of Alopecia Areata in Taiwan: The Conflict Between Individuals and Hair Follicles (Pathway Figure Optical Character Recognition, )
PMC2042025__F3: CCND1, NUMB, PSEN1
  Notch pathway is a frequent target of insertion (Pathway Figure Optical Character Recognition, )
PMC2844056__F2: PAWR, PHIP, RAD21, RPL36, STAT1
  Ingenuity pathway analysis and expression profiles of genes involved in apoptosis that were uniquely up regulated in ER+ cells in response to EPA (Pathway Figure Optical Character Recognition, )
PMC2247392__F2: BAP1, EGFR, MAPK3, NGF
  Growth factors trigger local and long distance signalling (Pathway Figure Optical Character Recognition, )
PMC10203752__F3: MYD88, TLR4, TNF
  Mechanisms of proanthocyanidins in treatment of HSP (Pathway Figure Optical Character Recognition, )
PMC11185840__F2: CERK, DES, GAL3ST1, UGT8
  Sphingolipid metabolic pathway (Pathway Figure Optical Character Recognition, )
PMC154424__F3: CDC42, RHO
  Schematic showing the mevalonate pathway (Pathway Figure Optical Character Recognition, )
PMC10573510__F6: APC, CD40, EPO, MBP, PGD, TNF
  Asthma pathway (Pathway Figure Optical Character Recognition, )
PMC10985098__F3: AGRP, ARC, MSC, NPY
  Skeletal interoception in the aberrant subchondral bone remodeling of OA (Pathway Figure Optical Character Recognition, )
PMC2358953__F2: RAD1, RAD17, RAD9A
  Network diagram showing the checkpoint response to uncapped telomeres (Pathway Figure Optical Character Recognition, )
